Organism: Rattus norvegicus
Source: miEAA, KEGG mature

microRNAs (35):
- rno-let-7a-5p
- rno-miR-1-3p
- rno-miR-106b-5p
- rno-miR-129-5p
- rno-miR-132-3p
- rno-miR-144-3p
- rno-miR-145-5p
- rno-miR-16-5p
- rno-miR-181a-5p
- rno-miR-181d-3p
- rno-miR-19b-3p
- rno-miR-206-3p
- rno-miR-21-3p
- rno-miR-21-5p
- rno-miR-212-3p
- rno-miR-216a-5p
- rno-miR-26a-5p
- rno-miR-26b-5p
- rno-miR-290
- rno-miR-29a-3p
- rno-miR-30a-5p
- rno-miR-30b-5p
- rno-miR-30c-1-3p
- rno-miR-30c-5p
- rno-miR-320-3p
- rno-miR-322-5p
- rno-miR-338-3p
- rno-miR-34a-3p
- rno-miR-34a-5p
- rno-miR-351-5p
- rno-miR-363-3p
- rno-miR-378a-3p
- rno-miR-384-5p
- rno-miR-499-5p
- rno-miR-93-5p

microRNA set: Glioma
